Relations of Homo sapiens IL23R in MSigDB transcription factor motif sets, through Pathway Commons

IL23R has its expression controlled by AR; ESR1; RORA.